6-Dehydrotestosterone glucuronide
Homo sapiens, Harmonizome dataset HMDB Metabolites of Enzymes

Link: http://www.hmdb.ca/metabolites/HMDB10337
Set type: metabolite
Association: protein-metabolite associations by manual literature curation
Measurement: association by literature curation

Genes (19):
UGT1A3 UGT1A5 UGT2B28 UGT2B11 UGT2B17 UGT1A6 GUSB UGT1A7 UGT1A4 UGT2A3 UGT1A9 UGT2B15 UGT1A8 UGT2B7 UGT2B10 UGT2B4 UGT2A1 UGT1A10 UGT1A1
